interdigital region between hindlimb digits 4 and 5
Mus musculus, Alliance of Genome Resources curated wild-type expression

Identifier: EMAPA:17485
Parent terms: is a hindlimb interdigital region
Child terms with annotated genes: interdigital region between hindlimb digits 4 and 5 mesenchyme (11)
Aspect: anatomical structure

Genes expressed here (34):
- Adamts8 (ADAM metallopeptidase with thrombospondin type 1 motif 8): (TS23, RNA in situ) PMID:21267068
- Angpt2 (angiopoietin 2): (TS23, RNA in situ) PMID:21267068
- Anxa3 (annexin A3): (TS23, RNA in situ) PMID:21267068
- Cxcl12 (C-X-C motif chemokine ligand 12): (TS23, RNA in situ) PMID:21267068
- Dkk1 (dickkopf WNT signaling pathway inhibitor 1): (TS23, RNA in situ) PMID:21267068
- Dll1 (delta like canonical Notch ligand 1): (TS23, RNA in situ) PMID:21267068
- Fap (fibroblast activation protein): (TS23, RNA in situ) PMID:21267068
- Fndc3a (fibronectin type III domain containing 3A): (TS23, RNA in situ) PMID:21267068
- Fstl1 (follistatin-like 1): (TS20, RNA in situ) PMID:15733672
- Irx3 (Iroquois related homeobox 3): (TS23, RNA in situ) PMID:21267068
- Itih5 (inter-alpha-trypsin inhibitor, heavy chain 5): (TS23, RNA in situ) PMID:21267068
- Kif26b (kinesin family member 26B): (TS23, RNA in situ) PMID:21267068
- Lpl (lipoprotein lipase): (TS23, RNA in situ) PMID:21267068
- Mafb (MAF bZIP transcription factor B): (TS23, RNA in situ) PMID:21267068
- Mmp11 (matrix metallopeptidase 11): (TS22, RNA in situ) PMID:11493527
- Neo1 (neogenin): (TS23, RNA in situ) PMID:21267068
- Osbpl6 (oxysterol binding protein-like 6): (TS23, RNA in situ) PMID:21267068
- Pam (peptidylglycine alpha-amidating monooxygenase): (TS23, RNA in situ) PMID:21267068
- Plcxd2 (phosphatidylinositol-specific phospholipase C, X domain containing 2): (TS23, RNA in situ) PMID:21267068
- Plk2 (polo like kinase 2): (TS23, RNA in situ) PMID:21267068
- Plpp3 (phospholipid phosphatase 3): (TS23, RNA in situ) PMID:21267068
- Ptchd4 (patched domain containing 4): (TS23, RNA in situ) PMID:21267068
- Slc16a2 (solute carrier family 16 (monocarboxylic acid transporters), member 2): (TS23, RNA in situ) PMID:21267068
- Slc26a7 (solute carrier family 26, member 7): (TS23, RNA in situ) PMID:21267068
- Slc35g2 (solute carrier family 35, member G2): (TS23, RNA in situ) PMID:21267068
- Sned1 (sushi, nidogen and EGF-like domains 1): (TS23, RNA in situ) PMID:21267068
- Tbx3 (T-box 3): (TS20, RNA in situ) PMID:8798150
- Thsd7a (thrombospondin, type I, domain containing 7A): (TS23, RNA in situ) PMID:21267068
- Tpm1 (tropomyosin 1, alpha): (TS23, RNA in situ) PMID:21267068
- Trem2 (triggering receptor expressed on myeloid cells 2): (TS23, RNA in situ) PMID:21267068
- Tshz1 (teashirt zinc finger family member 1): (TS23, RNA in situ) PMID:21267068
- Unc13c (unc-13 homolog C): (TS23, RNA in situ) PMID:21267068
- Zeb2 (zinc finger E-box binding homeobox 2): (TS23, RNA in situ) PMID:21267068
- Zfhx3 (zinc finger homeobox 3): (TS23, RNA in situ) PMID:21267068

Further genes annotated to more specific terms (10):
- Galnt9 (polypeptide N-acetylgalactosaminyltransferase 9)
- Sostdc1 (sclerostin domain containing 1)
- Osr1 (odd-skipped related transcription factor 1)
- Rgcc (regulator of cell cycle)
- Mical3 (microtubule associated monooxygenase, calponin and LIM domain containing 3)
- Tbx2 (T-box 2)
- Lrrtm1 (leucine rich repeat transmembrane neuronal 1)
- Stambpl1 (STAM binding protein like 1)
- Sgk1 (serum/glucocorticoid regulated kinase 1)
- Nell2 (NEL-like 2)
